# phosphoinositides

Organism: Homo sapiens
Source: Harmonizome dataset GeneRIF Biological Term Annotations
Set type: biological term
Association: gene-biological term associations from literature-supported statements describing functions of genes
Measurement: association by literature curation

Genes (35):
- ACAP1 (ArfGAP with coiled-coil, ankyrin repeat and PH domains 1)
- ACAP2 (ArfGAP with coiled-coil, ankyrin repeat and PH domains 2)
- ARAF (A-Raf proto-oncogene, serine/threonine kinase)
- BIN1 (bridging integrator 1)
- CD81 (CD81 molecule)
- CNGA3 (cyclic nucleotide gated channel subunit alpha 3)
- CXCL12 (C-X-C motif chemokine ligand 12)
- DYSF (dysferlin)
- EHD1 (EH domain containing 1)
- FERMT2 (FERM domain containing kindlin 2)
- FN1 (fibronectin 1)
- KCNA3 (potassium voltage-gated channel subfamily A member 3)
- MTMR1 (myotubularin related protein 1)
- MTMR2 (myotubularin related protein 2)
- MTMR3 (myotubularin related protein 3)
- MTMR4 (myotubularin related protein 4)
- NCF1 (neutrophil cytosolic factor 1)
- NCF1C (neutrophil cytosolic factor 1C (pseudogene))
- NUMA1 (nuclear mitotic apparatus protein 1)
- ORAI1 (ORAI calcium release-activated calcium modulator 1)
- PAK1 (p21 (RAC1) activated kinase 1)
- PFN4 (profilin family member 4)
- PIK3C3 (phosphatidylinositol 3-kinase catalytic subunit type 3)
- PIKFYVE (phosphoinositide kinase, FYVE-type zinc finger containing)
- PLD2 (phospholipase D2)
- PRAM1 (PML-RARA regulated adaptor molecule 1)
- PSD4 (pleckstrin and Sec7 domain containing 4)
- SBF1 (SET binding factor 1)
- STIM1 (stromal interaction molecule 1)
- TIAM1 (TIAM Rac1 associated GEF 1)
- TOLLIP (toll interacting protein)
- TRPC6 (transient receptor potential cation channel subfamily C member 6)
- TRPV1 (transient receptor potential cation channel subfamily V member 1)
- WIPI1 (WD repeat domain, phosphoinositide interacting 1)
- WIPI2 (WD repeat domain, phosphoinositide interacting 2)
